GOCC_GLYCOCALYX
Homo sapiens, MSigDB 2026.2.Hs, GO cellular component

glycocalyx

Exact source: GO:0030112

Members (5):
- CCIN (calicin)
- CYLC1 (cylicin 1)
- CYLC2 (cylicin 2)
- PKHD1L1 (PKHD1 like 1)
- SPAG6 (sperm associated antigen 6)
